spermatic cord torsion
Caenorhabditis elegans, Alliance of Genome Resources disease annotations

The twisting of the SPERMATIC CORD due to an anatomical abnormality that left the TESTIS mobile and dangling in the SCROTUM. The initial effect of testicular torsion is obstruction of venous return. Depending on the duration and degree of cord rotation, testicular symptoms range from EDEMA to interrupted arterial flow and testicular pain. If blood flow to testis is absent for 4 to 6 h, SPERMATOGENESIS may be permanently lost.

Identifier: DOID:11996
Synonyms: spermatic cord torsions; testicular torsion; testicular torsions; torsion of testicle; torsion of testicular cord; torsion of testis
Parent terms: is a testicular disease; is a male reproductive system disease
Evidence codes: IEA electronic annotation

Associated genes (4):
- ced-3 (Cell death protein 3 subunit p17): marker via orthology, IEA based on Casp3 (Rno)
- gpx-3 (Glutathione peroxidase 3): marker via orthology, IEA based on Gpx3 (Rno)
- gpx-4 (Glutathione peroxidase): marker via orthology, IEA based on Gpx3 (Rno)
- gpx-5 (Glutathione peroxidase): marker via orthology, IEA based on Gpx3 (Rno)
